Gene group: Solute carrier family 39  (SLC39)
Species: Homo sapiens
Database: HGNC gene groups
Description: References: PMID:23506894.
Identifier: HGNC group 2153
Parent terms: subgroup of Solute carrier families (SLC)

Members (14):
SLC39A1, SLC39A10, SLC39A11, SLC39A12, SLC39A13, SLC39A14, SLC39A2, SLC39A3, SLC39A4, SLC39A5, SLC39A6, SLC39A7, SLC39A8, SLC39A9
